Gene list: mir128
Organism: Homo sapiens
Source: Harmonizome dataset GeneRIF Biological Term Annotations
Set type: biological term
Association: gene-biological term associations from literature-supported statements describing functions of genes
Measurement: association by literature curation

Genes (19):
AKT1 DCX E2F3 HIF1A MAPK14 MIR128-1 MIR128-2 MIR152 MIR26B MIR7-1 MIR7-2 MIR7-3 PKM PTEN RELN RPS6KB1 SNAI1 TP53 WEE1
